# negative regulation of cytokinesis

Organism: Gallus gallus
Source: Gene Ontology annotations
Aspect: biological process
Evidence codes: IEA electronic annotation

Any process that stops, prevents, or reduces the frequency, rate or extent of the division of the cytoplasm of a cell, and its separation into two daughter cells.

Genes annotated directly: involved in, IEA (5):
- E2F7 (E2F transcription factor 7)
- CHMP4C (charged multivesicular body protein 4C)
- VPS4A (vacuolar protein sorting 4 homolog A)
- E2F8 (E2F transcription factor 8)
- ZFYVE19 (zinc finger FYVE-type containing 19)

Identifier: GO:0032466
Synonyms: down regulation of cytokinesis; down-regulation of cytokinesis; downregulation of cytokinesis
Parent terms: is a negative regulation of cell cycle process; is a regulation of cytokinesis; is a negative regulation of cell division
Regulates: negatively regulates cytokinesis
